Pathway: wax esters biosynthesis I
Species: Mus musculus
Database: MouseCyc, ConsensusPathDB

Genes (2):
- Awat1 (acyl-CoA wax alcohol acyltransferase 1)
- Awat2 (acyl-CoA wax alcohol acyltransferase 2)
